Gene list: PMC5517456-41598 2017 6288 MOESM2 ESM.xls-3-fold Up In colustrum-Unnamed 3
Species: Homo sapiens
Database: Enrichr library Rummagene signatures
Study: PMC5517456
Set type: gene sets mined from supplementary tables of open-access papers
Resource: https://rummagene.com/

Labelled up (70):
- ABCC4 (ATP binding cassette subfamily C member 4 (PEL blood group))
- ACSL4 (acyl-CoA synthetase long chain family member 4)
- ADGRL1 (adhesion G protein-coupled receptor L1)
- ADPGK (ADP dependent glucokinase)
- AIFM2 (AIF family member 2, ferroptosis suppressor)
- ANO6 (anoctamin 6)
- APOBR (apolipoprotein B receptor)
- ART5 (ADP-ribosyltransferase 5)
- B2M (beta-2-microglobulin)
- B4GALT1 (beta-1,4-galactosyltransferase 1)
- C4A (complement C4A (Chido/Rodgers blood group))
- C4B (complement C4B (Chido/Rodgers blood group))
- C4B_2 (complement component 4B (Chido/Rodgers blood group), copy 2)
- CFB (complement factor B)
- CFH (complement factor H)
- COLGALT1 (collagen beta(1-O)galactosyltransferase 1)
- CP (ceruloplasmin)
- CSDE1 (cold shock domain containing E1)
- CTPS1 (CTP synthase 1)
- CTSA (cathepsin A)
- CXCL12 (C-X-C motif chemokine ligand 12)
- EMC3 (ER membrane protein complex subunit 3)
- EPN1 (epsin 1)
- FHIP1B (FHF complex subunit HOOK interacting protein 1B)
- FN1 (fibronectin 1)
- FOLH1 (folate hydrolase 1)
- FOLH1B (folate hydrolase 1B (pseudogene))
- FREM3 (FRAS1 related extracellular matrix 3)
- GASK1A (golgi associated kinase 1A)
- GPN1 (GPN-loop GTPase 1)
- GSTM4 (glutathione S-transferase mu 4)
- H3-3A (H3.3 histone A)
- H3-5 (H3.5 histone)
- HSPA13 (heat shock protein family A (Hsp70) member 13)
- HSPD1 (heat shock protein family D (Hsp60) member 1)
- HTRA1 (HtrA serine peptidase 1)
- IDO1 (indoleamine 2,3-dioxygenase 1)
- IGFLR1 (IGF like family receptor 1)
- ITGAM (integrin subunit alpha M)
- LGALS3 (galectin 3)
- MAGIX (MAGI family member, X-linked)
- MAN2B1 (mannosidase alpha class 2B member 1)
- MBOAT2 (membrane bound glycerophospholipid O-acyltransferase 2)
- MGAT1 (alpha-1,3-mannosyl-glycoprotein 2-beta-N-acetylglucosaminyltransferase)
- MSTN (myostatin)
- PDIA3 (protein disulfide isomerase family A member 3)
- PGLYRP1 (peptidoglycan recognition protein 1)
- PLOD1 (procollagen-lysine,2-oxoglutarate 5-dioxygenase 1)
- POFUT2 (protein O-fucosyltransferase 2)
- PPP1R37 (protein phosphatase 1 regulatory subunit 37)
- PRKCSH (PRKCSH beta subunit of glucosidase II)
- PSMB9 (proteasome 20S subunit beta 9)
- RNASE13 (ribonuclease A family member 13 (inactive))
- RNASE2 (ribonuclease A family member 2)
- RNASE3 (ribonuclease A family member 3)
- SERPINA3 (serpin family A member 3)
- SERPINF1 (serpin family F member 1)
- SERPINF2 (serpin family F member 2)
- SERPING1 (serpin family G member 1)
- SLC12A1 (solute carrier family 12 member 1)
- SNX18 (sorting nexin 18)
- SPCS3 (signal peptidase complex subunit 3)
- ST6GAL1 (ST6 beta-galactoside alpha-2,6-sialyltransferase 1)
- SULT1C2 (sulfotransferase family 1C member 2)
- SWAP70 (switching B cell complex subunit SWAP70)
- TBC1D31 (TBC1 domain family member 31)
- THBS1 (thrombospondin 1)
- TRIP12 (thyroid hormone receptor interactor 12)
- UGGT1 (UDP-glucose glycoprotein glucosyltransferase 1)
- ZBTB18 (zinc finger and BTB domain containing 18)
